CCR2 chemokine receptor binding
Canis lupus familiaris, Gene Ontology annotations

Binding to a CCR2 chemokine receptor.

Identifier: GO:0031727
Synonyms: monocyte chemoattractant protein 1 receptor binding
Parent terms: is a CCR chemokine receptor binding
Aspect: molecular function
Evidence codes: IEA electronic annotation

Genes annotated directly (2):
- MSMP (microseminoprotein, prostate associated): enables, IEA
- CCR2 (C-C motif chemokine receptor 2): enables, IEA
